Set: protein ubiquitination
Species: Homo sapiens
Database: Harmonizome dataset GO Biological Process Annotations 2025
Description: The process in which one or more ubiquitin groups are added to a protein. (Gene Ontology, GO_0016567)
Link: http://amigo.geneontology.org/amigo/term/GO:0016567
Set type: biological process
Association: gene-biological process associations from curated gene annotations
Measurement: association by literature curation

Genes (370):
FBXO45, UBE2R2, SPOP, USP7, TRIM37, UCHL3, WSB2, DTX2, BCL2, RNF8, ZNRF3, TRIM23, MARCHF5, RNF135, NUB1, ASB12, FAU, UBE2G2, FANCL, RNF38, KLHL12, TMEM129, KLHL9, UBD, LRSAM1,
TRAF6, DZIP3, FBXO22, ZSWIM8, RNF126, UBE2K, CDC16, RNF212B, MSL2, DCAF15, KLHL42, TNFAIP1, MIB1, ARIH1, UBA6, SASH1, DTL, VPS11, KLHL20, RNF44, UBR1, MDM2, HLTF, ASB2, UBE2N,
SHPRH, TANK, RNF103, CDC34, WWP1, NFE2L2, CTNNB1, OS9, KLHL22, OTULIN, CCNF, RNF144A, RNF183, RNF227, RNF166, CBLL1, UBE2QL1, HERC3, HERC6, PJA1, RNF185, UBE2L3, ATG3, PPIL2, DET1,
PLK1, FBXW7, AMFR, UBE2V1, UBR2, RNF225, KEAP1, RNF181, HUWE1, TRIM21, CNOT4, PRAME, UBE2D3, KLHL13, ARIH2, BLMH, RNF152, UBE3D, TRIM11, ASB1, KLHL21, RNF228, RBX1, ANAPC11, SPSB2,
RNF187, FBXW8, CUL3, LOC122513141, RNF19B, RNF14, FBXO25, LMO7, UBE3C, MARCHF2, CUL9, CBLL2, UBE2E2, CUL4A, ARRDC1, RNF167, RNF34, TRIM13, RNF10, BIRC7, DTX3, CCAR1, CAND1, MARCHF7, UHRF1,
LNPEP, RNF114, FBXO24, TRIM25, TRIM71, ANAPC16, KLHL2, FBXW11, ZC4H2, FBXO32, KCTD13, RNF213, UBAC1, PCNP, FBXL5, CDKN2A, TRIM32, TRIM33, UBE2C, RNF113A, DTX1, CUL4B, ZNF598, TPP2, NPEPPS,
RLIM, CBL, RNF123, RNFT1, RPS27A, CDC27, ASB11, TAF1, NEDD8, CUL7, UBOX5, RNF4, PDZRN3, RNF220, NEDD4, MIB2, SKP1, KBTBD8, FBXO2, ARRB2, RNF43, FBXL7, ASB9, UBE3A, UBE2D4,
RPGR, WSB1, RNF139, SYVN1, MARCHF1, ARRDC4, ANAPC7, LZTR1, UBE2J1, UBE2U, EIPR1, KLHL7, UBA1, TRIM68, RNF186, DDB2, RNF11, CUL5, RMND5A, FBXL3, DDB1, UVSSA, NFX1, KLHL8, ELOC,
ABCB11, RC3H2, C6orf89, PEX10, RC3H1, CUL2, FBXO9, NHLRC3, SPSB1, ISG15, PEX2, RNF7, TRAIP, ZNF738, MMACHC, RUSC1, RNF182, VHL, RNF26, UBE2T, RNF208, HACE1, UBE2D2, BTRC, RACK1,
SDE2, SH3RF1, ENC1, PRPF19, RNF168, MARCHF6, DDA1, TRIM47, UBE2L6, RNF20, RFWD3, C10orf90, TRIM24, UBB, RNF31, FBXL17, RAG1, FBXO10, TNKS, ITCH, PELI2, FBXO11, UBR3, MGRN1, TRIM17,
ANKRD9, UBE2H, BFAR, MDM4, UBE2S, KLHL3, FBXO7, IRF2BP1, UBC, MAGEF1, TNKS2, ASB4, BIRC6, KCTD10, ERCC8, FBXO28, DTX4, CDC23, USP9X, RBCK1, NHLRC1, UHRF2, RNF141, RNF157, SH3RF3,
TRIM52, FBXW5, VPS18, VCP, TRAF7, RNF223, RCHY1, BIRC2, TOPORS, MKRN2, PEX12, SIRT1, TRIM3, UBE2G1, UBE4A, MARCHF8, RNF41, TRPC4AP, DAW1, CAND2, MKRN1, PRKN, PJA2, UBE2A, USP5,
TRIP12, RNF6, DTX3L, UBE2NL, SPSB4, AMBRA1, CRBN, RBBP6, HERC5, CBFB, FBH1, UBE2V2, THOP1, UBR5, AREL1, BRCA1, HERC4, CUL1, UBA52, RAD18, TRIM56, UBE2E3, FBXL15, RNF111, MARCHF3,
RNF112, FBXO4, TRIM2, OBI1, KLHL24, PINK1, UBE2B, NEUROD2, GAN, UBE2E1, HERC2, STUB1, PCMTD1, TRIM41, ASB5, RNF25, KLHL41, RNF146, BARD1, RNF115, RNF138, FBXL2, UBE2J2, UBE2D1, MYLIP,
UBE3B, UBE4B, UBE2W, KLHL25, MYCBP2, VCPIP1, NEURL1, SH3RF2, KLHL18, WWP2, MUL1, RNF122, UBE2O, RNF13, NEDD4L, UBE2Q1, RNF125, MKRN3, SMURF1, ARRB1
